Transcription factor: AT3G09735 (part 3 of 3)
Species: Arabidopsis thaliana
Database: AGRIS AtRegNet

DAP-seq targets, PMID 27203113, continued:
AT5G40710, AT5G40810, AT5G40860, AT5G40910, AT5G40945, AT5G40981, AT5G41020, AT5G41320, AT5G41330, AT5G41450, AT5G41510, AT5G41530, AT5G41540, AT5G41620, AT5G41755, AT5G41800, AT5G41900, AT5G41940, AT5G41950, AT5G41992, AT5G42110, AT5G42120, AT5G42140, AT5G42150, AT5G42170,
AT5G42220, AT5G42223, AT5G42310, AT5G42370, AT5G42490, AT5G42560, AT5G42570, AT5G42610, AT5G42645, AT5G42670, AT5G42680, AT5G42740, AT5G42760, AT5G42910, AT5G42950, AT5G43030, AT5G43120, AT5G43190, AT5G43211, AT5G43240, AT5G43310, AT5G43390, AT5G43400, AT5G43415, AT5G43440,
AT5G43660, AT5G43690, AT5G43745, AT5G43830, AT5G43870, AT5G44090, AT5G44170, AT5G44250, AT5G44360, AT5G44380, AT5G44417, AT5G44500, AT5G44540, AT5G44660, AT5G44690, AT5G44730, AT5G44900, AT5G45170, AT5G45200, AT5G45210, AT5G45220, AT5G45230, AT5G45240, AT5G45275, AT5G45290,
AT5G45450, AT5G45469, AT5G45500, AT5G45520, AT5G45570, AT5G45605, AT5G45630, AT5G45650, AT5G45690, AT5G45715, AT5G45720, AT5G45730, AT5G45775, AT5G45780, AT5G45850, AT5G46100, AT5G46130, AT5G46170, AT5G46230, AT5G46260, AT5G46270, AT5G46300, AT5G46417, AT5G46450, AT5G46600,
AT5G46610, AT5G46710, AT5G46877, AT5G46900, AT5G46910, AT5G46920, AT5G46970, AT5G47020, AT5G47050, AT5G47060, AT5G47130, AT5G47160, AT5G47180, AT5G47210, AT5G47290, AT5G47460, AT5G47490, AT5G47570, AT5G47590, AT5G47830, AT5G48110, AT5G48175, AT5G48310, AT5G48335, AT5G48360,
AT5G48370, AT5G48420, AT5G48480, AT5G48570, AT5G48575, AT5G48775, AT5G49000, AT5G49040, AT5G49090, AT5G49120, AT5G49138, AT5G49200, AT5G49210, AT5G49334, AT5G49350, AT5G49400, AT5G49420, AT5G49430, AT5G49555, AT5G49710, AT5G49770, AT5G49780, AT5G49870, AT5G49920, AT5G49945,
AT5G49950, AT5G50060, AT5G50150, AT5G50180, AT5G50220, AT5G50310, AT5G50340, AT5G50350, AT5G50423, AT5G50460, AT5G50780, AT5G50830, AT5G50860, AT5G51055, AT5G51105, AT5G51130, AT5G51370, AT5G51380, AT5G51410, AT5G51440, AT5G51530, AT5G51630, AT5G51670, AT5G51920, AT5G52010,
AT5G52150, AT5G52180, AT5G52355, AT5G52415, AT5G52450, AT5G52530, AT5G52540, AT5G52620, AT5G52710, AT5G52780, AT5G52820, AT5G52850, AT5G52882, AT5G52890, AT5G52970, AT5G53100, AT5G53110, AT5G53140, AT5G53144, AT5G53320, AT5G53330, AT5G53360, AT5G53440, AT5G53490, AT5G53620,
AT5G53635, AT5G53680, AT5G53720, AT5G53770, AT5G53780, AT5G53800, AT5G53820, AT5G53840, AT5G53990, AT5G54095, AT5G54165, AT5G54240, AT5G54300, AT5G54330, AT5G54560, AT5G54580, AT5G54620, AT5G54920, AT5G54940, AT5G55010, AT5G55050, AT5G55180, AT5G55330, AT5G55450, AT5G55530,
AT5G55650, AT5G55770, AT5G55856, AT5G55860, AT5G55870, AT5G55893, AT5G55896, AT5G55900, AT5G55970, AT5G55980, AT5G56020, AT5G56040, AT5G56200, AT5G56350, AT5G56410, AT5G56430, AT5G56460, AT5G56480, AT5G56570, AT5G56590, AT5G56700, AT5G56820, AT5G56840, AT5G56850, AT5G56890,
AT5G56960, AT5G56980, AT5G57100, AT5G57123, AT5G57150, AT5G57181, AT5G57200, AT5G57210, AT5G57250, AT5G57345, AT5G57400, AT5G57460, AT5G57610, AT5G57655, AT5G57700, AT5G57747, AT5G57760, AT5G57770, AT5G57790, AT5G57887, AT5G57910, AT5G58100, AT5G58110, AT5G58390, AT5G58420,
AT5G58490, AT5G58510, AT5G58520, AT5G58530, AT5G58540, AT5G58660, AT5G58680, AT5G58720, AT5G58750, AT5G58787, AT5G58800, AT5G58950, AT5G59020, AT5G59050, AT5G59130, AT5G59190, AT5G59230, AT5G59240, AT5G59250, AT5G59270, AT5G59600, AT5G59760, AT5G59830, AT5G59900, AT5G60080,
AT5G60090, AT5G60142, AT5G60170, AT5G60260, AT5G60280, AT5G60580, AT5G60590, AT5G60610, AT5G60630, AT5G60700, AT5G60800, AT5G60990, AT5G61040, AT5G61140, AT5G61190, AT5G61240, AT5G61340, AT5G61350, AT5G61510, AT5G61550, AT5G61560, AT5G61820, AT5G61880, AT5G61990, AT5G62030,
AT5G62110, AT5G62130, AT5G62140, AT5G62200, AT5G62240, AT5G62360, AT5G62420, AT5G62460, AT5G62580, AT5G62650, AT5G62730, AT5G62770, AT5G62865, AT5G62950, AT5G62970, AT5G63060, AT5G63070, AT5G63195, AT5G63225, AT5G63300, AT5G63370, AT5G63440, AT5G63710, AT5G63830, AT5G63940,
AT5G63941, AT5G64110, AT5G64120, AT5G64170, AT5G64180, AT5G64190, AT5G64220, AT5G64230, AT5G64395, AT5G64400, AT5G64572, AT5G64640, AT5G64690, AT5G64710, AT5G64830, AT5G64950, AT5G64970, AT5G65015, AT5G65030, AT5G65120, AT5G65180, AT5G65290, AT5G65400, AT5G65470, AT5G65480,
AT5G65500, AT5G65550, AT5G65660, AT5G65685, AT5G65687, AT5G65900, AT5G65920, AT5G65925, AT5G66000, AT5G66010, AT5G66052, AT5G66070, AT5G66090, AT5G66150, AT5G66180, AT5G66310, AT5G66420, AT5G66440, AT5G66455, AT5G66500, AT5G66540, AT5G66550, AT5G66600, AT5G66710, AT5G66770,
AT5G66810, AT5G66890, AT5G67220, AT5G67265, AT5G67290, AT5G67340, AT5G67350, AT5G67411, ATA1, ATA27, ATAB2, ATAF1, ATAF2, ATB' DELTA, ATB' GAMMA, AtCaN2, AtCDC48B, AtCDC48C, ATCHR12, ATCHX1, ATCHX13, ATCHX5, ATCHX8, ATCS, ATCSLB05,
ATCSLC08, ATDOF4.2, ATE1, ATERDJ3A, ATERDJ3B, ATG13, ATG8D, ATG8H, ATHSP22.0, ATHXK4, AtIPCS2, AtIPCS3, ATK1, ATK3, ATL3, ATL4, ATLIG4, ATM, ATMAP65-6, ATMIN7, ATMPK8, ATMS1, ATO, ATOEP16-2, ATPI4K ALPHA,
ATPMEPCRC, ATPMEPCRD, ATPXG2, ATR, ATRER1C1, ATRX, AtRZ-1c, ATS9, AtSec20, ATSK12, ATSLY1, AtSPO22, ATSTE24, ATX1, ATXR2, AUD1, AUG2, AUG3, AUR1, AVP1, BAG5, BAG6, BAM1, BAM3, BAM4,
BAM6, BAS, BAS1, BASL, BAT1, BAT5, BBD1, BBX8, BEE1, BEL1, BES1, BET9, BGAL10, BGAL14, BGAL15, BGAL16, BGAL3, BGAL5, BGAL7, BGAL8, BGL2, BGLU1, BGLU18, BGLU28, BGLU43,
bHLH11, bHLH115, bHLH34, BHLH92, BI1, BIGYIN, BIL4, BIM3, BIR1, BKI1, BLH6, BLH8, BOB1, BON2, BPC2, BPC3, BPEp, BPM2, BR6OX2, BRC1, BRCC36B, BRI1, BRIZ2, BRL1, BRU6,
BRX-LIKE3, BS1, BSK1, BSK5, BSL2, BSL3, BT1, BT2, BT3, BT4, BT5, BTI2, BTS, BUBR1, BUD2, BUG22, bZIP, BZIP17, BZIP28, bZIP42, BZIP49, bZIP58, bZIP6, BZIP9, BZO1,
BZO2H1, BZR1, C/VIF1, C4H, CAC1, CAD2, CAD3, CAD5, CAD9, CAF1b, CAK4, CAL, CAM7, Cand8, CARB, CAT1, CAT2, CAT6, CAX1, CAX3, CAX4, CB5-C, CB5-E, CBL, CBL1,
CCC1, CCD1, CCD8, CCP3, CCR1, CCR3, CCS, CDC20.1, CDC20.4, CDC48, CDC48B, CDC5, CDEF1, CDF1, CDG1, CDI, CDKC;1, CDSP32, CDT1B, CEF, CER1, CER3, CER7, CESA1, CESA10,
CESA2, CFM3A, CGA1, CHC1, CHL, CHL-CPN10, CHLI2, CHR11, CHR5, CHUP1, CHX14, CHX25, CHX4, cICDH, CID10, CID11, CID9, CINV2, CIP111, CIP7, CIPK15, CIPK7, CIPK8, CKI1, ckl4,
ckl7, CKX7, CLASP, CLC-E, CLC2, CLE12, CLE25, CLE27, CLE43, CLE44, CLL1, CLPB3, CLPB4, CLPS3, CLT2, CLV1, CLV2, CM2, CM3, CML23, CML30, CML37, CMPG2, CMT1, CMT3,
CNBT1, CNGC1, CNGC12, CNGC13, CNGC14, CNGC15, CNGC5, CNGC6, CNGC8, CNGC9, COBL10, COBL2, COL2, COL5, COPT6, COX19-2, COX6B, CP1, CP12-2, cpHsc70-1, cpHsc70-2, CPK18, CPK22, CPK26, CPK27,
CPK32, CPK9, CPL3, CPN10, CPN20, CPN60A, Cpn60beta2, Cpn60beta3, CPSF160, CPSUFE, cPT5, CPUORF47, CR88, CRA1, CRB, CRCK2, CRF1, CRK1, CRK12, CRK15, CRK23, CRK31, CRK39, CRK41, CRK8,
CRL1, CRN, CRR2, CRR4, CRR42, CRT1, CRT1a, CRT3, CRY1, CSD2, CSD3, CSI1, CSLC04, CSLC12, CSLC5, CSLC6, CSLD3, CSLD6, CSY5, CT-BMY, CTEXP, CTF18, CTR1, CUC2, CUL2,
CUL3, CUL3B, CUTA, CVL1, CVP2, CW7, CW9, cwINV6, CXE13, CXE16, CXIP1, CXIP2, CXXS1, CXXS2, CYCA1;1, CYCA2;1, CYCA3;1, CYCA3;4, CYCB1;4, CYCB2;2, CYCB2;4, CYCD1;1, CYCD3;1, CYCJ18, CYCP4;2,
CYCT1;4, CYP51G1, CYP702A1, CYP704A2, CYP705A13, CYP705A24, CYP705A26P, CYP705A28, CYP705A3, CYP705A4, CYP705A9, CYP706A5, CYP707A1, CYP707A3, CYP707A4, CYP708A3, CYP709B2, CYP710A1, CYP710A2, CYP71A26, CYP71B11, CYP71B12, CYP71B13, CYP71B19, CYP71B2,
CYP71B28, CYP71B33, CYP71B34, CYP71B35, CYP71B4, CYP71B8, CYP722A1, CYP72A8, CYP735A1, CYP735A2, CYP76C1, CYP76C4, CYP76C7, CYP76G1, CYP77A4, CYP78A5, CYP79A4P, CYP79F2, CYP81D8, CYP81F4, CYP81H1, CYP84A4, CYP86C3, CYP86C4, CYP94B2,
CYP94B3, CYP94C1, CYP96A11, CYP96A14P, CYP96A2, CYP96A5, CYP96A7, CYP97A3, CYP98A9, CYS1, CYSD2, CYTC-2, CYTC6A, D27, DAA1, DAC, DAR4, DAR6, DAR7, DAZ1, DAZ3, DCL1, DCP5-L, DDB1A, DDB1B,
DDI1, DEG1, DEG14, DEG15, delta-ADR, DER1, DER2.1, DEX1, DFL1, DG1, DGAT2, DGAT3, DGD1, DGK4, DGL, DGS1, DHAR2, DIM1A, DIN10, DIN11, DIP2, DIR6, DIS1, DL1E, DMC1,
DML1, DMP2, DMT2, DNMT2, DOF1, DOF2.4, DOF4.4, DOF4.7, DOF6, DPBF2, DPE2, DRB2, DREB1A, DREB2A, DREB2B, DRG1, DRM3, DRP3A, DRP3B, DRP4A, DRT111, DSEL, DSK2, DTX1, DTX35,
DVL21, DWA2, DXR, EBF2, EBP, EBS5, EC1.1, ECA2, ECA4, ECHIA, ECT1, ECT11, ECT6, EDA10, EDA14, EDA16, EDA32, EDA41, EDA5, EDM2, EDR1, EDS5, EFR, EGL3, EGY3,
EIF3G1, EIF4A-2, EIF4E, EIN4, EIP9, ELF3, ELF4-L1, ELF5A-1, ELI3-1, ELIP1, ELO3, ELP1, ELP6, EMB1025, EMB1030, emb1138, EMB1241, EMB1270, emb1345, emb1417, emb1427, emb1579, EMB1586, EMB1674, emb1688,
emb1692, EMB1865, emb1997, EMB2083, EMB2279, emb2410, EMB2421, emb2444, EMB25, EMB2730, emb2735, EMB2753, EMB2754, EMB2756, EMB2761, EMB2763, EMB2765, EMB2768, EMB2773, EMB2788, EMB2795, EMB2804, EMB2820, EMB3012, EMB3101,
EMB3108, EMB3114, EMB3129, EMB3131, EMB3136, EMB3141, EMB3144, EMB975, EME1B, EML4, EMP1, EMS1, ENOC, ENODL1, ENODL10, ENODL11, ENODL12, ENODL14, ENODL16, ENODL17, ENODL6, ENODL8, ENP, ENT6, EP1,
EPC1, EPF2, EPR1, ER-ANT1, ERD10, ERD3, ERD5, ERD6, ERD7, ERDL6, ERF1, ERF5, ERF7, ERF71, ERH3, ERL1, ERL2, ERMO2, ERO1, ESC, ESD4, ESL1, ESM1, ESP3, ETFBETA,
ETO1, ETR1, ETR2, ETT, EX1, EXL4, EXO70A3, EXO70B1, EXO70C1, EXO70D1, EXO70D2, EXO70E1, EXO70F1, EXO70G1, EXO70H4, EXO70H6, EXO70H7, EXO84B, EXPA11, EXPA14, EXPA16, EXPA6, EYA, EYE, FAAH,
FAC1, FACT, FAD8, FADA, FAF3, FAR1, FAR8, FaTA, FBA6, FBA8, FBH2, FBW2, FC1, FD1, FdC2, FDM3, FDM4, FED A, FER2, FER4, Fes1A, FEZ, FH, FH3, FH4,
FH6, FHY1, FIB, FIB4, FIP1[V], FIP2, FKBP12, FKD1, FLA1, FLA18, FLA20, FLN1, FLP1, FLS1, FLS2, FLS3, FLU, FMO GS-OX1, FMO GS-OX2, FNR1, FPA, FPF1, FRA1, FRA8, FRO1,
FRO4, FRO8, FRS10, FRS7, FRS8, ftsh3, FTSH6, FtsHi1, FTSZ1-1, FTSZ2-2, FU, FUM1, FUR1, FUS5, FUT12, FUT6, FWA, FYPP3, FZR2, G-TMT, G2484-1, G3Pp1, G3Pp4, G6PD6, GA20OX1,
GA20OX3, GA20OX5, GA2OX2, GA2OX4, GA3OX1, GA3OX2, GA3OX4, GAD3, GAD4, GAE2, GAE6, GALS1, GALT1, GAMMA CA2, GAMMA-ADAPTIN 1, GAMMA-TIP, GAMMA-VPE, GAMT2, GAPB, GAPC1, GASA6, GATA13, GATA14, GATA23, GATA3,
GAUT12, GAUT14, GAUT7, GB2, GBF3, GC1, GC2, GC4, GCN2, GDCH, GDI1, GDI2, GDPD3, GER1, GEX2, GEX3, GFA2, GFAT, GH9A1, GH9A4, GH9B7, GILP, GILT, GIP1, GL2,
GL3, GlcNAc1pUT1, GlcNAc1pUT2, GLIP3, GLIP5, GLN1;5, GLR1.1, GLR2.7, GLT1, GLU1, GLU2, GLUR2, GLYR2, GMI1, GMII, GNA1, GolS1, GolS2, GolS3, GONST3, GORK, GPAT2, GPAT7, GPAT8, GPDHp,
GPT2, GPX1, GR-RBP5, GR1, GRF11, GRF2, GRF5, GRF6, GRF7, GRF8, GRF9, GRIK1, GRP18, GRP2, GRP9, GRX4, GRXC2, GSA2, GSL03, GSL05, GSL11, GSL12, GSNAP, GSTF5, GSTF7,
GSTL2, GSTU1, GSTU10, GSTU11, GSTU13, GSTU19, GSTU2, GSTU5, GTA2, GTB1, GTE2, GTE3, GTG2, GulLO6, GUT1, GYRA, HA1, HA11, HA2, HA3, HA5, HA6, HAC5, HAE, HAF01,
HAF2, HAG1, HAI2, HAOX1, HAP8, HAT1, HB-12, HB-7, HB-8, HB16, HB17, HB30, HB31, HB6, HCAR, HCF101, HCF107, HCF136, HCF173, HCF243, HD2B, HD2C, HDA08, HDA15, HDA7,
HDG1, HDG11, HDG12, HDG7, HDK, HDS, HDT4, HEMA2, HEMA3, HEMD, HEXO3, HFR1, HGL1, HHP3, HINT 2, HINT3, HIP1, HIPP20, HIRA, HIT1, HK1, HMA2, HMA3, HMA4, HMG1,
HMGB5, HO3, HON4, Hop1, Hop2, Hop3, HOS1, HOS15, HPA1, HR4, HRD, Hrd1A, HS1, HSA32, HSBP, HSC70-1, HSD3, HSF A4A, HSF3, HSF4, HSFA1D, HSFA2, HSFA3, HSFA6B, HSFA7A,
HSFB2A, HSFB4, HSL1, HSL2, HSP1, HSP101, HSP17.4, HSP17.6A, HSP17.6II, HSP18.2, HSP21, HSP23.6-MITO, HSP60, HSP60-3A, HSP70, Hsp70-15, Hsp70-2, HSP70T-2, HSP81-2, HSP81-3, Hsp89.1, HSP90.1, HSP91, HST, HT1,
HTB9, HUA2, HWS, IAA1, IAA19, IAA2, IAA31, IAA5, IAA8, IBM1, ICK3, IDD1, IGMT4, IGMT5, IIL1, IKU2, ILA, ILR3, IM, IMD1, IMPA-5, IMPL2, IMS1, IMS2, INO80,
INT1, IP5PII, iPGAM1, iPGAM2, IPK2BETA, IPT2, IQD16, IQD26, IQD28, IQD31, IRE, IRE1A, IREG3, IRT2, IRX14-L, ISI1, ITN1, ITPK1, J2, J3, J8, JAG, JAL22, JAZ10, JMJD5,
JOSL, KAN, KAN2, KAPP, KASI, KAT2, KAT3, KCO3, KCS13, KCS15, KCS16, KCS17, KCS4, KCS5, KCS8, KCS9, KEA4, KEA6, KEG, KIN1, KIN11, KING1, KIPK, KLCR1, KLCR2,
KMS2, KNAT1, KNAT2, KNU, KP1, KT2/3, KTF1, KTI1, KU70, KUOX1, KUP6, KUP7, LAC1, LAC11, LACS4, LACS8, LAF1, LAP2, LAP5, LATE, LBD14, LBD16, LBD18, LBD39, LBD42,
LBD7, LBO1, LCAT3, LCD1, LCL1, LCR11, LCR15, LCR19, LCR29, LCR37, LCR5, LCR61, LCR67, LEJ1, LEJ2, LFY, LGT8, LHCA3, Lhca6, LHCB3, LHCB4.2, LHY, LIF2, LIG1, LIG6,
LINC2, LINC3, LIP1, LIS, LNG2, LNO1, LOG1, LON4, LOS2, LPA1, LPA19, LPA66, LPLAT2, LpxA, LpxK, LSM1B, LSM2, LSM3A, LSMT-L, LSU2, LSU3, LTP3, LTP6, LUG, LUL2,
LUL3, LUL4, LURP1, LYC, LYK3, LYM2, LYM3, LZF1, MAC3B, MAF5, MAKR4, MAKR6, MAM1, MAMI, MAML-4, MAP18, MAP1D, MAP3KA, MAP65-4, MAP70-1, MAP70-4, MAPKKK20, MAPKKK9, MAPR3, MAX2,
MBD13, MBD6, MBD9, MBF1C, MC6, MCM4, MCM5, MCM8, MCT1, MDAR6, MDH, MDP40, MED19A, MED31, MEE12, MEE16, MEE20, MEE27, MEE3, MEE38, MEE44, MEE45, MEE50, MEE55, MEE62,
MEE8, MEF7, MES12, MGP2, MGT1, MGT3, MGT7, MHX, MIF2, MIPS1, MIR156g, MIR156h, MIR157c, MIR157d, MIR158a, MIR158b, MIR159a, MIR159c, MIR160b, MIR166e, MIR167a, MIR169b, MIR169c, MIR169l, MIR391,
MIR395e, MIR779, MIR781a, MIR826a, MIR828, MIR837, MIR850, MIR861, MIR863, MIRO2, MIZ1, MKK10, MKK3, MKK9, MKP1, MKP2, MKS1, ML1, ML3, MLO2, MLO5, MLO8, MLP168, mMDH2, MMZ3,
MNP, MOB1-like, MOL1, MOM, MORF1, MOS14, MOT1, MP, MPB2C, MPI7, MPK12, MPK16, MPK4, MPK7, MPS1, MRL1, MS3, MS5, mSFC1, MSH3, MSH6, MSH7, MSL3, MSL6, MSL9,
MSRA5, MSRB6, MSRB7, MSRB8, MST1, MT1A, MT2B, MTHSC70-2, mtLPD2, MTM1, MTM2, MUB6, MUG6, MUG8, MUR3, MUR4, MYA2, MYB1, MYB104, MYB113, MYB119, MYB121, MYB17, MYB32, MYB3R2,
MYB4, MYB41, MYB5, MYB51, MYB52, MYB53, MYB59, MYB6, MYB61, MYB62, MYB64, MYB65, MYB67, MYB68, MYB74, MYB85, MYB92, MYB97, MYB99, MYC2, NAC012, NAC032, NAC038, NAC041, NAC052,
NAC065, NAC069, NAC076, NAC077, NAC085, NAC090, NAC099, NAC101, NAC102, NAC2, NAI1, NAI2, NAKR3, NAMT1, NARA5, NBP35, NBR1, NCED3, NCED4, NDA2, NDB2, NDF5, NdhO, NDL3, NDPK2,
NEK1, NEK2, NEK3, NEK6, NERD, NET1A, NET1B, NET1D, NET2D, NF-YA2, NF-YA5, NF-YA8, NF-YB6, NF-YC2, NF-YC3, NF-YC8, NFC5, NFD6, NFS1, NFU4, NFXL2, NHX2, NIA1, NIC2, NIMIN-3,
NIP4;2, NLA, NLP1, NLP7, nMAT1, NMT1, NMT2, NOA1, NOL, NOXY38, NP1, NPC2, NPC3, NPC4, NPGR1, NPGR2, NPR4, NPSN12, NPY5, NQR, NRPB1, NRPB6A, NRPB8A, NRPC1, NRPD1A,
NRPD1B, NRPD7, NRT1.5, NRT1.6, NRT1.8, NRT1:2, NRT2.6, NTF2A, NTF2B, NTMC2T5.2, NTMC2T6.1, NTRA, NTRB, NTT, NUA, NUB, NUC, NUDT11, NUDT17, NUDT18, NUDT5, NUDT9, NUDX14, NUP1, NUP155,
OASC, OBF5, OBP1, OBP2, OBP3, OBP4, OCT6, OEP80, OFP13, OFP15, OFP3, OFP6, OFP7, OFP8, OPR2, OPT8, ORC6, ORG1, ORP2A, ORP2B, ORP4C, ORTHL, OSB4, OVA1, OVA5,
OZS1, P58IPK, P5CS1, PA2, PAA1, PAB1, PAB6, PAB8, PAC, PAE1, PAE2, PAF1, PAH1, PAHX, PAL2, PAM1, PAO1, PAO2, PAO3, PAO5, PAP13, PAP17, PAP19, PAP24, PAP26,
PARC6, PARG2, PARVUS, PBA1, PBB2, PBCP, PBL1, PCK2, PCN, PCNA1, PCNA2, PDCB4, PDE320, PDE329, PDE345, PDF1.4, PDIL1-6, PDK, PDLP4, PDLP8, PDR2, PDX1.2, PDX2, pEARLI4, PEL3,
PELPK1, PEN2, PEN3, PEPC1, PEPKR2, PEPR2, PERK10, PERK12, PERK14, PERK8, PES2, PEX11A, PEX11C, PEX22, PEX7, PFA-DSP1, PFK3, PFK4, PFK7, PGGT-I, PGK, PGN, PGP10, PGSIP4, PGSIP6,
PHB2, PHB3, PHB5, PHE1, PHF1, PHL1, PHO1, PHO1;H1, PHO2, PHOS34, PHOT2, Phox2, PHP, PHR1, PHS1, PHT1;2, PHT1;4, PHT1;5, PHT1;9, PHT2;1, PHT4;3, PHV, PHYA, PHYC, PHYE,
PI-4KBETA2, PI4K GAMMA 7, PIF4, PIL5, PIN1AT, PIP, PIP1;4, PIP1B, PIP2;5, PIP2A, PIP3, PIP5K2, PIR121, PIRL6, PIRL9, PKR2, PKS2, PKT3, PLA-I{beta]2, PLA2-DELTA, PLDGAMMA1, PLDGAMMA2, PLDGAMMA3, PLDP2, PLSP1,
PLT2, PMD2, PMDH2, PME61, PMEAMT, PMEI5, PMSR4, PMZ, PNM1, PNP-A, PnsB1, PnsB3, Pnsl5, PNT1, POD1, POK2, POLH, POP1, POP2, POR, POR C, PP2-A15, PP2-A8, PP2-B10, PP2-B15,
PP2A, PP2A-4, PP2C5, PP2C52, PPa1, PPa3, PPa6, PPC2, PPC3, PPC4, PPCK1, PPDK, PPI1, PPI2, PQL3, PR1, PR5K, PRA7, PRD3, PRE5, PREP1, PREP2, PRF3, PRF4, PRH75,
PRHA, PRK1, PRK3, PRK5, PRMT4B, PRN, PRORP1, PROT1, ProT3, PRP39, PRP4, PRP40A, PRP40C, PRR1, PRR3, PRR9, PRT6, PRXQ, PS2, PSAD-1, PSAE-2, PSAT, PSBO2, PSBP-2, PSD,
PSD3, PSK4, PSK6, PSKR1, PSKR2, PSRP2, PSY, PSY1R, PTAC16, PTAC17, PTB1, PTM, PTR3, PUB18, PUB19, PUB22, PUB23, PUB29, PUB4, PUB45, PUB9, PUCHI, PUM10, PUM11, PUM12,
PUM14, PUM15, PUM18, PUM24, PUM4, PUM7, PUM9, PUP11, PUR4, PUR5, PUR7, PUT4, PUX3, PUX4, PUX5, PVA12, PWP2, PXMT1, PXY, PYD4, PYL4, PYM, PYR4, PYRB, QRT2,
QRT3, QUL1, QWRF9, RAB7A, RABA1e, RABA1f, RABA2c, RABA4D, RABA5b, RABA5E, RABB1a, RABC2A, RABE1b, RABG3B, RAD4, RAD5, RAD51, RAD51C, RAD54, RALFL10, RALFL17, RALFL28, RAN2, RAN3, RANBP1,
RanBPM, RANGAP1, RAP2.10, RAP2.12, RAP2.2, RAP2.4, RAPTOR1, RAPTOR2, RAV2, RBCS2B, RBK1, RBL10, RBL13, RBL14, RBL2, RBL7, RBOH F, RBOHA, RBP47B, RCA, RD26, RD28, RDR2, RECA2, RECA3,
RecQl3, REF4, REF6, REM1, REP, RER1B, REV, REV3, RFC1, RFC3, RFI2, RFR1, RGD3, RGF6, RGL3, RGLG1, RGLG2, RGTA1, RGTA2, RH1, RH36, RH8, RHA1, RHA1A, RHA2B,
RHC1A, RHD1, RHF2A, RHL2, RHL41, RHM1, RHM3, RHS18, RHS6, RIC10, RIC7, RIK, RIP2, RIP5, RKL1, RKP, RLF, RLK, RLK902, RLP13, RLP16, RLP19, RLP21, RLP23, RLP32,
RLP33, RLP34, RLP35, RLP37, RLP43, RLP50, RLP53, RLP56, RLP7, RLT2, RMF, RMR1, RNR2A, RNS2, ROC1, ROF1, ROPGEF1, ROPGEF12, ROPGEF2, ROPGEF9, ROXY1, RP1, RPA70B, RPA70C, RPB5E,
RPI2, RPK1, RPK2, RPL16B, RPL18AA, RPN10, RPN12b, RPN1A, RPN1B, RPP13, RPS10, rps15ae, RPS17, RPS18C, RPS2, RPS4, RPT1A, RPT5B, RPT6A, RR1, RR10, RR12, RR2, RRP41, RS2Z32,
RSH2, RSW3, RTFL15, RTFL18, RTFL19, RTFL2, RTFL20, RTFL21, RTFL3, RTFL4, RTFL7, RTM2, RTNLB13, RUB3, RUL1, RUS6, RUXF, RVE2, RXF26, RXW8, SAC3B, SAC3C, SAC8, SAG101, SAG13,
SAG29, SAHH2, SAL2, SAM-2, SAMC1, SAP, SAP10, SAUR28, SBT3.3, SBTI1.1, SC35, SCAB1, SCAMP5, SCAR4, SCC3, SCI1, SCL14, SCL30, SCL33, SCO1, SCPL11, SCPL13, SCPL15, SCPL51, SCRL16,
SCRL25, SCRL3, SCRL4, SCY1, SDD1, SDF2, SDG14, SDG16, SDG2, SDG37, SDG4, SDH1-1, SDH1-2, SDH2-1, SDH4, SDR1, SDT, SE, SEC1B, SEC5B, SEC61 BETA, SEOR1, SERAT1;1, SERAT2;1, SERK1,
SERPIN1, SESA4, SETH5, SETH6, SEU, SFC, SFH12, SGB1, SGP2, SGR2, SGR4, SGR5, SGR9, SGT1A, SHB, SHB1, SHI, SHOT1, SHR, SHV3, SIAR1, SIGF, SIP1A, SIP3, SIRB,
SIS3, SK 11, SK1, SK14, SK18, SK19, SK41, SKdZeta, SKIP, SKIP2, SKIP4, SKIP5, SKP2A, SKP2B, sks12, SLAH2, SLAH3, SLOMO, SLP1, SLP2, SLP3, SMAP1, SMAP2, SMC5, SMT2,
SMU1, SNAP29, SNL6, SNRK2-8, SNRK2.2, SNRK2.3, SOB3, SOFL2, SOL1, SOS2, SOS3, SOT7, SOX, SPA1, SPA2, SPA3, SPA4, SPDS3, SPI, SPIK, SPL, SPL1, SPL12, SPL14, SPL15,
SPP, SPP1, SPPL2, SPT42, SPX1, SPX2, SPX4, SQS1, SR30, SR45a, SRF2, SRF3, SRF6, SRO5, SS2, SSP4, SSP4b, STI, STN7, STOMAGEN, STP11, STP12, STP6, STS, STT3A,
STY2, SUB, SUC1, SUC2, SULTR3;1, SULTR3;2, SULTR3;5, SUP, SUS2, SUS3, SUVH6, SUVR4, SUVR5, SVP, SWA1, SWAP70, SWC2, SWEET1, SWEET10, SWEET3, SWEET8, SWEETIE, SWI1, SWI2, SWP,
SYN1, SYN3, SYN4, SYP72, SYTA, SYTD, SZF1, TAA1, TAF4B, TAF7, TAFII15, TAS3b, TBL10, TBL11, TBL20, TBL32, TBL33, TBL35, TBL38, TBL39, TBL41, TBL5, TCH2, TCH3, TCP8,
TCX2, TDR1, TEL1, TET13, TET4, TET9, TGA9, TGG2, TGG3, TGH, TH1, THA1, THI2.1, THI2.2, THO5, Tic62, TIFY8, TIL, TIL2, TIM10, TIM17-1, TIM50, TIN1, TINY2, TIP,
TIP3;1, TK1b, TLP5, TLP8, TLP9, TMAC2, TMN7, TMT1, TNO1, TO1, TOC120, TOC159, TOC75-III, TOC75-IV, TOM2A, TOM40, TOP3A, TOPP1, TOPP7, TOR, TPC1, TPK4, TPL, TPP, TPPB,
TPPC, TPPI, TPPJ, TPR12, TPR16, TPR2, TPR3, TPR5, TPR6, TPR7, TPR9, TPS2, TPS3, TPS5, TPX1, TRANS11, TRFL1, TRFL2, TRFL5, TRFL7, TRFL9, TRM10, TRM11, TRM15, TRM17,
TRM24, TRM3, TRM31, TRM4, TRM5, TRM6, TRM82, TRN2, TROL, TRP1, TRX z, TRX5, TRZ1, TSD2, TSL, TSO1, TT2, TTA1, TTG1, TTG2, TTL4, TTN8, TTR1, TUA6, TUB1,
TUF, TWN2, U2.3, U2AF35B, U49.1, U6acat, UAP56b, UBA1, UBC1, UBC10, UBC11, UBC13, UBC14, UBC19, UBC2, UBC20, UBC23, UBC25, UBC27, UBC28, UBC30, UBC5, UBC6, UBC7, UBL5,
UBP10, UBP16, UBP18, UBP21, UBP22, UBP25, UBP26, UBP4, UBP7, UBQ1, UBQ10, UBQ4, UBQ7, UBQ9, UCH3, UCL1, UCNL, UCP5, UEV1D-4, UGP2, UGP3, UGT71C4, UGT72E2, UGT73B2, UGT73B3,
UGT73B5, UGT74D1, UGT76C1, UGT78D3, UGT84A2, UGT84A3, UGT85A3, UGT87A2, UKL2, ULI3, ULT2, UMAMIT21, UMAMIT23, UMAMIT3, UMAMIT30, UMAMIT38, UMAMIT8, UNE1, UNE17, UNE2, UNG, UPB1, UPL6, UPL7, URED,
USPL1, UTR6, UVH1, UXS3, UXS4, UXS5, VAB3, VAM3, VAMP711, VAMP721, VAMP724, VAMP726, VAR1, VCR, VDAC4, VEL1, VEP1, VHA-E3, VIIIB, VIK, VIM1, VIN3, VIP2, VIP4, VIP5,
VLN3, VLN4, VLN5, VOZ1, VPS11, VPS15, VPS24.2, VPS26B, VPS28-2, VPS35C, VPS37-1, VPS54, VSR1, VTI13, WAG1, WAKL1, WAKL7, WAVE2, WAVH2, WEB1, WHY1, WIH1, WIH2, WIN1, WIP1,
WIT1, WNK1, WNK7, WNK8, WOX10, WOX5, WR3, WRI1, WRKY21, WRKY32, WRKY36, WRKY42, WRKY58, WRKY61, WRKY74, WRKY75, WRKY8, WRKY9, WSIP2, WUS, XCT, XF1, XIA, XIC, XID,
XIF, XIG, XIH, XIJ, XIK, XPO1A, XRCC2, XRCC4, XTH17, XTH5, XXT3, YAB2, YAK1, YKT61, YLMG1-2, YLS7, YLS8, YSL2, YSL4, YUC10, YUC2, YUC3, YUC5, YUC8, YUC9,
YY1, ZAT6, ZAT7, ZEU1, ZFN2, ZFP10, ZFP2, ZFP3, ZFP5, ZIM, ZIP4, ZML1, ZPR3, ZW18, ZYP1a, ZYP1b
